Organism: Homo sapiens
Source: DSigDB
Evidence: kinase inhibitor profiling, Roche panel

Targets (4):
- PTK2 (protein tyrosine kinase 2): Ki 12.5893 nM
- KDR (kinase insert domain receptor): Ki 12.5893 nM
- PLK4 (polo like kinase 4): Ki 12.5893 nM
- RET (ret proto-oncogene): Ki 12.5893 nM

Compound: UNII-XQJ55R5PPQ
